Organism: Xenopus tropicalis
Source: Alliance of Genome Resources disease annotations
Evidence codes: IEA electronic annotation

Associated genes (1):
- sfxn4 (sideroflexin 4): implicated via orthology, IEA based on SFXN4 (Hsa)

Disease: combined oxidative phosphorylation deficiency 18
A combined oxidative phosphorylation deficiency characterized by intrauterine growth retardation, hypotonia, visual impairment, speech delay, and lactic acidosis that has material basis in homozygous or compound heterozygous mutation in the SFXN4 gene on chromosome 10q26.11.
Identifier: DOID:0111484
Synonyms: COXPD18; growth and developmental delay-hypotonia-vision impairment-lactic acidosis syndrome; SFXN4-RELATED CONDITION
Parent terms: is a autosomal recessive disease; is a combined oxidative phosphorylation deficiency
